dendritic spine membrane (GO:0032591)
Mus musculus, miEAA, GO Annotations indirect mature

microRNAs (92):
mmu-let-7a-5p, mmu-let-7b-5p, mmu-let-7c-5p, mmu-let-7d-5p, mmu-let-7e-5p, mmu-let-7f-5p, mmu-let-7g-5p, mmu-let-7i-5p, mmu-miR-1195, mmu-miR-1264-3p, mmu-miR-136-5p, mmu-miR-139-5p, mmu-miR-149-5p, mmu-miR-15a-5p, mmu-miR-181a-5p, mmu-miR-181b-5p, mmu-miR-181c-5p, mmu-miR-181d-5p, mmu-miR-1843b-5p, mmu-miR-185-5p, mmu-miR-1894-3p, mmu-miR-1897-5p, mmu-miR-190a-5p, mmu-miR-1961, mmu-miR-19b-3p,
mmu-miR-223-3p, mmu-miR-24-3p, mmu-miR-26a-5p, mmu-miR-301b-3p, mmu-miR-3057-5p, mmu-miR-3065-5p, mmu-miR-3071-5p, mmu-miR-3074-5p, mmu-miR-3082-5p, mmu-miR-3089-5p, mmu-miR-30e-5p, mmu-miR-3108-5p, mmu-miR-329-3p, mmu-miR-344d-3p, mmu-miR-344e-3p, mmu-miR-3473a, mmu-miR-3473c, mmu-miR-34a-5p, mmu-miR-34b-5p, mmu-miR-34c-5p, mmu-miR-362-3p, mmu-miR-369-3p, mmu-miR-374b-5p, mmu-miR-382-5p, mmu-miR-384-3p,
mmu-miR-3961, mmu-miR-3967, mmu-miR-410-3p, mmu-miR-425-5p, mmu-miR-449a-5p, mmu-miR-449b, mmu-miR-449c-5p, mmu-miR-466b-3p, mmu-miR-466c-3p, mmu-miR-466d-5p, mmu-miR-466f-3p, mmu-miR-466i-3p, mmu-miR-466i-5p, mmu-miR-466k, mmu-miR-466l-5p, mmu-miR-466p-3p, mmu-miR-466q, mmu-miR-467f, mmu-miR-5121, mmu-miR-5135, mmu-miR-539-5p, mmu-miR-543-3p, mmu-miR-665-3p, mmu-miR-669b-5p, mmu-miR-669c-3p,
mmu-miR-686, mmu-miR-687, mmu-miR-691, mmu-miR-694, mmu-miR-7018-3p, mmu-miR-7023-3p, mmu-miR-7068-3p, mmu-miR-709, mmu-miR-758-3p, mmu-miR-759, mmu-miR-760-5p, mmu-miR-764-3p, mmu-miR-7b-5p, mmu-miR-804, mmu-miR-875-3p, mmu-miR-882, mmu-miR-98-5p
